# negative regulation of eating behavior

Organism: Drosophila melanogaster
Source: Gene Ontology annotations
Aspect: biological process
Evidence codes: IMP mutant phenotype

Any process that stops, prevents or reduces the frequency, rate or extent of eating behavior.

Genes annotated directly (1):
- Mip (Myoinhibiting peptide precursor): involved in, IMP PMID:26948873

Identifier: GO:1903999
Synonyms: down regulation of eating behavior; down regulation of eating behaviour; down-regulation of eating behavior; down-regulation of eating behaviour; downregulation of eating behavior; downregulation of eating behaviour
Parent terms: is a regulation of eating behavior; is a negative regulation of feeding behavior
Regulates: negatively regulates eating behavior
